Organism: Sus scrofa
Source: Gene Ontology annotations
Aspect: molecular function
Evidence codes: IBA biological aspect of ancestor; IEA electronic annotation; ISS sequence or structural similarity

Genes annotated directly (1):
- CH25H: enables, IEA; ISS; IBA

GO term: cholesterol 25-hydroxylase activity
Catalysis of the reaction: AH2 + cholesterol + O2 = 25-hydroxycholesterol + A + H2O.
Identifier: GO:0001567
Parent terms: is a steroid hydroxylase activity; is a oxidoreductase activity, acting on paired donors, with incorporation or reduction of molecular oxygen
